positive regulation of protein export from nucleus
Candidozyma auris, Gene Ontology annotations

Any process that activates or increases the frequency, rate or extent of directed movement of proteins from the nucleus into the cytoplasm.

Identifier: GO:0046827
Synonyms: positive regulation of protein export from cell nucleus; positive regulation of protein export out of nucleus; positive regulation of protein transport from nucleus to cytoplasm; positive regulation of protein-nucleus export; up regulation of protein export from nucleus; up-regulation of protein export from nucleus
Parent terms: is a positive regulation of nucleocytoplasmic transport; is a regulation of protein export from nucleus; is a positive regulation of intracellular protein transport
Regulates: positively regulates protein export from nucleus
Aspect: biological process
Evidence codes: IEA electronic annotation

Genes annotated directly: acts upstream of or within, IEA (6):
B9J08_003424, TPK2, BCY1, B9J08_001739, B9J08_001911, B9J08_003878
